lethal congenital glycogen storage disease of heart
Homo sapiens, Alliance of Genome Resources disease annotations

A glycogen storage disease characterized by glycogenosis confined to the heart, hypoglycemia and cyanosis, and has material basis in autosomal dominant inheritance of heterozygous mutation in the gene encoding the noncatalytic gamma-2 subunit of AMP-activated protein kinase (PRKAG2) on chromosome 7q36.

Identifier: DOID:0090101
Synonyms: fatal congenital hypertrophic cardiomyopathy due to glycogenosis; fatal congenital hypertrophic cardiomyopathy due to GSD; fatal congenital nonlysosomal cardiac glycogenosis; glycogen storage disease of heart; phosphorylase kinase deficiency of heart
Parent terms: is a physical disorder; is a heart disease; is a glycogen storage disease
Evidence codes: IAGP association of genotype and phenotype; IEA electronic annotation

Associated genes (3):
- PRKAG1 (protein kinase AMP-activated non-catalytic subunit gamma 1): implicated via orthology, IEA based on SNF4 (Sce)
- PRKAG2 (protein kinase AMP-activated non-catalytic subunit gamma 2): implicated via orthology, IEA based on SNF4 (Sce) | implicated, IAGP
- PRKAG3 (protein kinase AMP-activated non-catalytic subunit gamma 3): implicated via orthology, IEA based on SNF4 (Sce)
